Relations of Homo sapiens SIDT1 in MSigDB transcription factor motif sets, through Pathway Commons

SIDT1 has its expression controlled by ELK1; HSF1; NFIL3; SREBF1; TCF3.